frontal ganglion
Drosophila melanogaster, Alliance of Genome Resources curated wild-type expression

Ganglion of the stomatogastric system, located at the anterior region of the embryonic and larval brain.

Identifier: FBbt:00005803
Parent terms: is a ganglion; part of stomatogastric nervous system
Child terms with annotated genes: embryonic/larval frontal ganglion (2); embryonic frontal ganglion (8)

Genes expressed here (3):
- Ddc (Dopa decarboxylase): (third instar larval stage, immunohistochemistry) PMID:3297852
- Dscam1 (Down syndrome cell adhesion molecule 1): (embryonic stage 16, immunohistochemistry) PMID:36454543; (embryonic stage 17, immunohistochemistry) PMID:36454543
- Optix (optix): (embryonic stage, RNA in situ) PMID:10381573

Further genes annotated to more specific terms (9):
- ab (abrupt)
- amon (amontillado)
- CG1698 (uncharacterized protein)
- CG5849 (uncharacterized protein)
- dmrt93B (doublesex-Mab related 93B)
- Gsc (Goosecoid)
- rau (rau)
- Ret (Ret oncogene)
- tup (tailup)
